Organism: Danio rerio
Source: ZFIN single-gene phenotypes, by affected structure or process
Aspect: zebrafish anatomy

Genes whose perturbation gives this phenotype (5):
- golgb1 (golgin B1): (decreased amount) golgb1<sa11389/sa11389> ZDB-PUB-171103-13; (decreased amount) golgb1<bsl077/bsl077> ZDB-PUB-171103-13; (tissue homeostasis disrupted) golgb1<sa11389/sa11389> ZDB-PUB-171103-13; 1 more
- itga10 (integrin subunit alpha 10): (decreased area) WT + CRISPR1-itga10 ZDB-PUB-180718-2
- itgbl1 (integrin subunit beta like 1): (decreased area) WT + CRISPR1-itgbl1 ZDB-PUB-180718-2
- lrp5 (low density lipoprotein receptor-related protein 5): (decreased mass density) lrp5<biu102/biu102> (AB) ZDB-PUB-220921-10
- tmem38b (transmembrane protein 38B): (collagen metabolic process decreased process quality) tmem38b<upv4/upv4> (AB) ZDB-PUB-230210-22

Further genes annotated to more specific terms (19):
- b3galt6 (beta-1,3-galactosyltransferase 6)
- col1a1a (collagen, type I, alpha 1a)
- crocc2 (ciliary rootlet coiled-coil, rootletin family member 2)
- dlx3b (distal-less homeobox 3b)
- ep300a (EP300 lysine acetyltransferase a)
- kat2a (lysine acetyltransferase 2A)
- kat2b (lysine acetyltransferase 2B)
- kl (klotho)
- lats2 (large tumor suppressor kinase 2)
- mpp7a (MAGUK p55 scaffold protein 7a)
- neu1 (neuraminidase 1)
- nkx3-2 (NK3 homeobox 2)
- plod2 (procollagen-lysine, 2-oxoglutarate 5-dioxygenase 2)
- rabl3 (RAB, member of RAS oncogene family-like 3)
- srebf1 (sterol regulatory element binding transcription factor 1)
- stat3 (signal transducer and activator of transcription 3 (acute-phase response factor))
- taf1 (TAF1 RNA polymerase II, TATA box binding protein (TBP)-associated factor)
- wnt16 (wingless-type MMTV integration site family, member 16)
- wrn (WRN RecQ like helicase)

Phenotype: skeletal tissue
Connective tissue that functions in mechanical and structural support.
Identifier: ZFA:0005619
Parent terms: is a portion of connective tissue; part of skeletal system
Child terms with annotated genes: bone tissue (13); cartilage tissue (3); odontoid tissue (1); cartilaginous projection (4)
